Organism: Rattus norvegicus
Source: Alliance of Genome Resources disease annotations
Evidence codes: IEA electronic annotation

Associated genes (1):
- Ptch1 (patched 1): implicated via orthology, IEA based on PTCH1 (Hsa)

Disease: nevoid basal cell carcinoma syndrome 1
A nevoid basal cell carcinoma syndrome that has material basis in heterozygous mutation in the PTCH1 gene on chromosome 9q22.
Identifier: DOID:0070365
Synonyms: basal cell nevus syndrome 1; BCNS1
Parent terms: is a autosomal dominant disease; is a nevoid basal cell carcinoma syndrome
